PMC6547541-13059 2019 1713 MOESM2 ESM.xlsx-Eig DN-Unnamed 51
Homo sapiens, Enrichr library Rummagene signatures

Study: PMC6547541
Set type: gene sets mined from supplementary tables of open-access papers
Resource: https://rummagene.com/

Labelled down (60):
KLF4, LTF, MARVELD3, MSRA, MYO1C, NEDD4, NFKB2, NOL6, NPAS2, NR5A2, OCLN, OTX1, PBLD, PLA2G1B, PPARD, PROX1, PTPN14, PTPRH, PYGL, RASGRP3, RBM38, RBPJ, RBPMS2, RELB, RHOU,
RIPK3, RPS6KB2, RTN4R, SAMHD1, SAV1, SERPINB1, SHANK2, SIPA1, SLC16A7, SLC9A1, SMAD6, SMAGP, SMO, SMPDL3B, SP100, SPRY1, SRPK1, TANC1, TARBP2, TET3, TGIF2, TJP1, TK1, TLR3, TMEM97,
TMPRSS2, TNFRSF10A, TNFRSF10B, TNFRSF10C, TNFRSF10D, TPST2, TRAF7, TSKU, VTN, ZBTB16
